HSD3B2 (Homo sapiens): relations recorded in curated interaction databases

HSD3B2 interacts with ATP4A (BioGRID) [PMID 17255364]; CTSF (IntAct/BioGRID) [PMID 28514442, 33961781]; DDX46 (IntAct/BioGRID) [PMID 28514442]; GLE1 (IntAct) [PMID 32814053]; H2AC11 (IntAct/BioGRID) [PMID 28514442, 33961781]; H2AC13 (IntAct/BioGRID) [PMID 28514442, 33961781]; H2AC15 (IntAct/BioGRID) [PMID 28514442, 33961781]; H2AC16 (IntAct/BioGRID) [PMID 28514442, 33961781]; H2AC17 (IntAct/BioGRID) [PMID 28514442, 33961781]; H3-7 (IntAct/BioGRID) [PMID 28514442, 33961781]; HSD3B1 (IntAct/BioGRID) [PMID 28514442, 33961781]; LETM1 (IntAct/BioGRID) [PMID 28514442]; MACROH2A1 (IntAct/BioGRID) [PMID 28514442, 33961781]; MTHFR (IntAct/BioGRID) [PMID 28514442, 33961781]; NARS1 (IntAct/BioGRID) [PMID 28514442, 33961781]; PC (IntAct/BioGRID) [PMID 28514442, 33961781]; SPRED1 (IntAct) [PMID 32814053]; TBL3 (IntAct/BioGRID) [PMID 28514442, 33961781]; TCEA1 (IntAct/BioGRID) [PMID 28514442]; TMEM38A (IntAct/BioGRID) [PMID 28514442, 33961781]; TOP2A (IntAct/BioGRID) [PMID 28514442, 33961781]; TOP2B (IntAct/BioGRID) [PMID 28514442, 33961781]; VRK1 (IntAct/BioGRID) [PMID 28514442]; WBP11 (IntAct/BioGRID) [PMID 28514442]; WDR36 (IntAct/BioGRID) [PMID 28514442].
HSD3B2 is in a complex with TIMM23 (CORUM) [PMID 21930695]; TIMM50 (CORUM) [PMID 21930695]; TOMM22 (CORUM) [PMID 21930695].